# Short stature (part 4 of 5)

Organism: Homo sapiens
Source: Human Phenotype Ontology gene annotations

A height below that which is expected according to age and gender norms. Although there is no universally accepted definition of short stature, many refer to "short stature" as height more than 2 standard deviations below the mean for age and gender (or below the 3rd percentile for age and gender dependent norms).

Genes with this phenotype in their diseases, continued:
- RBBP8: Seckel syndrome 2 (OMIM:606744, 1/1); Seckel syndrome (ORPHA:808, very frequent)
- ERCC1: COFS syndrome (ORPHA:1466, very frequent); cerebrooculofacioskeletal syndrome 4 (OMIM:610758)
- RNASEH2C: Aicardi-Goutières syndrome (ORPHA:51, frequent)
- FN1: spondylometaphyseal dysplasia, 'corner fracture' type (OMIM:184255, 8/9); Spondylometaphyseal dysplasia, 'corner fracture' type (ORPHA:93315, very frequent)
- RRAS: Noonan syndrome (ORPHA:648, very frequent)
- WDPCP: Bardet-Biedl syndrome (ORPHA:110, frequent)
- DTYMK: neurodegeneration, childhood-onset, with progressive microcephaly (OMIM:619847, 1/2)
- HES7: Autosomal recessive spondylocostal dysostosis (ORPHA:2311, very frequent); spondylocostal dysostosis 4, autosomal recessive (OMIM:613686, 2/3)
- KIAA0586: Joubert syndrome with Jeune asphyxiating thoracic dystrophy (ORPHA:397715, occasional)
- SMAD4: Myhre syndrome (OMIM:139210, 9/11)
- FAR1: Fatty acyl-CoA reductase 1 deficiency (ORPHA:438178, frequent)
- CLCN5 (Cl-/H+ antiporter 5): Dent disease type 1 (OMIM:300009); X-linked recessive hypophosphatemic rickets (OMIM:300554); low molecular weight proteinuria with hypercalciuric nephrocalcinosis (OMIM:308990)
- COX4I1: mitochondrial complex IV deficiency, nuclear type 16 (OMIM:619060, 3/3)
- PAX2: Renal hypoplasia, bilateral (ORPHA:97362, occasional); renal coloboma syndrome (OMIM:120330, 2/4)
- SDHA: mitochondrial complex II deficiency, nuclear type 1 (OMIM:252011)
- AP4S1: Severe intellectual disability and progressive spastic paraplegia (ORPHA:280763, frequent); hereditary spastic paraplegia 52 (OMIM:614067)
- SMARCB1: intellectual disability, autosomal dominant 15 (OMIM:614608, 4/4)
- CCDC8: 3M syndrome 3 (OMIM:614205, 6/6); 3M syndrome (ORPHA:2616, very frequent)
- ORC6: Meier-Gorlin syndrome 3 (OMIM:613803)
- MLYCD: malonic aciduria (OMIM:248360)
- G6PC1: glycogen storage disease due to glucose-6-phosphatase deficiency type IA (OMIM:232200)
- RPL35: Diamond-Blackfan anemia (ORPHA:124, occasional)
- TYMS: digenic dyskeratosis congenita (OMIM:620040, 2/10); Dyskeratosis congenita (ORPHA:1775, frequent)
- LRRC8C: telangiectasia, impaired intellectual development, microcephaly, metaphyseal dysplasia, eye abnormalities, and short stature (OMIM:621056, 2/2)
- MLXIPL: Williams-Beuren syndrome (OMIM:194050, frequent)
- RMRP: Metaphyseal Dysplasia without Hypotrichosis (OMIM:250460, 2/2)
- SCARB2: Gaucher disease type 1 (ORPHA:77259, occasional)
- FAT4: Cerebrofacioarticular syndrome (ORPHA:314679, occasional)
- RTTN: microcephalic primordial dwarfism due to RTTN deficiency (OMIM:614833, 6/6)
- DHDDS: developmental delay and seizures with or without movement abnormalities (OMIM:617836, very rare); Non-specific early-onset epileptic encephalopathy (ORPHA:442835, occasional)
- MGAT2: MGAT2-congenital disorder of glycosylation (OMIM:212066)
- MED16: Guillouet-Gordon syndrome (OMIM:621220, 5/18)
- MT-TH: MERRF (ORPHA:551, frequent); MELAS (ORPHA:550, frequent)
- RUNX2: Cleidocranial dysplasia (ORPHA:1452, very frequent); metaphyseal dysplasia-maxillary hypoplasia-brachydacty syndrome (OMIM:156510); cleidocranial dysplasia 1 (OMIM:119600, 2/3)
- EIF3F: intellectual developmental disorder, autosomal recessive 67 (OMIM:618295, 8/21)
- NEK1: Orofaciodigital syndrome type 2 (ORPHA:2751, frequent); orofaciodigital syndrome II (OMIM:252100, frequent)
- SPRED2: Noonan syndrome (ORPHA:648, very frequent); Noonan syndrome 14 (OMIM:619745, 2/4)
- PTDSS1: Lenz-Majewski hyperostotic dwarfism (OMIM:151050)
- MT-ND5: MERRF (ORPHA:551, frequent); MELAS (ORPHA:550, frequent)
- BBS10: Bardet-Biedl syndrome (ORPHA:110, frequent)
- TBX15: Pelviscapular dysplasia (ORPHA:93333, very frequent)
- TG: thyroid dyshormonogenesis 3 (OMIM:274700, 3/3)
- NHP2: Dyskeratosis congenita (ORPHA:1775, frequent)
- TMEM38B: osteogenesis imperfecta type 14 (OMIM:615066, 2/11)
- PAX6: WAGR syndrome (ORPHA:893, frequent)
- CFAP410: axial spondylometaphyseal dysplasia (OMIM:602271, 9/18); Retinal Dystrophy with or without Macular Staphyloma (OMIM:617547, 1/3)
- WDR11: Pituitary stalk interruption syndrome (ORPHA:95496, very frequent)
- CTNND2: Monosomy 5p syndrome (ORPHA:281, frequent)
- SOX11: intellectual developmental disorder with microcephaly and with or without ocular malformations or hypogonadotropic hypogonadism (OMIM:615866, 2/2)
- NEU1: Sialidosis type 1 (ORPHA:812, very frequent); sialidosis type 2 (OMIM:256550)
- EP300: Rubinstein-Taybi syndrome due to EP300 haploinsufficiency (ORPHA:353284, frequent); Rubinstein-Taybi syndrome due to EP300 haploinsufficiency (OMIM:613684, 3/4); Rubinstein-Taybi syndrome due to CREBBP mutations (OMIM:180849, 4/6)
- UBA5 (ubiquitin like modifier activating enzyme 5): Non-specific early-onset epileptic encephalopathy (ORPHA:442835, occasional); developmental and epileptic encephalopathy, 44 (OMIM:617132, 4/8)
- FOXG1: Non-specific early-onset epileptic encephalopathy (ORPHA:442835, occasional)
- NMNAT1: spondyloepiphyseal dysplasia, sensorineural hearing loss, impaired intellectual development, and leber congenital amaurosis (OMIM:619260, 1/1)
- IGF1R: Growth delay due to insulin-like growth factor I resistance (ORPHA:73273, very frequent); growth delay due to insulin-like growth factor I resistance (OMIM:270450)
- ZEB2: Mowat-Wilson syndrome (OMIM:235730, 104/224); Mowat-Wilson syndrome due to a ZEB2 point mutation (ORPHA:261552, frequent); Mowat-Wilson syndrome due to monosomy 2q22 (ORPHA:261537, frequent)
- MEG3: Kagami-Ogata syndrome due to paternal uniparental disomy of chromosome 14 (ORPHA:96334, occasional); Temple syndrome due to maternal uniparental disomy of chromosome 14 (ORPHA:96184, frequent)
- GOT2: developmental and epileptic encephalopathy, 82 (OMIM:618721, 3/4)
- SIN3A: chromosome 15q24 deletion syndrome (OMIM:613406, 13/42); 15q24 microdeletion syndrome (ORPHA:94065, frequent)
- ANK1: 8p11.2 deletion syndrome (ORPHA:251066, very frequent)
- LFNG: Autosomal recessive spondylocostal dysostosis (ORPHA:2311, very frequent); spondylocostal dysostosis 3, autosomal recessive (OMIM:609813, 1/1)
- DMP1: Autosomal recessive hypophosphatemic rickets (ORPHA:289176, very frequent)
- GZF1: joint laxity, short stature, and myopia (OMIM:617662, 5/5)
- SMAD2: Loeys-Dietz syndrome 6 (OMIM:619656, 1/1); congenital heart defects, multiple types, 8, with or without heterotaxy (OMIM:619657, 2/4)
- POLRMT: combined oxidative phosphorylation deficiency 55 (OMIM:619743, 4/8)
- KDM6B: neurodevelopmental disorder with coarse facies and mild distal skeletal abnormalities (OMIM:618505, 1/67)
- RPS6KA3: Symptomatic form of Coffin-Lowry syndrome in female carriers (ORPHA:276630, occasional); Coffin-Lowry syndrome (OMIM:303600, 1/1); Coffin-Lowry syndrome (ORPHA:192, very frequent)
- MARK2: autosomal dominant intellectual developmental disorder 76 (OMIM:621285, 3/21)
- RPS19: Diamond-Blackfan anemia (ORPHA:124, occasional); Diamond-Blackfan anemia 1 (OMIM:105650, 26/70)
- TSR2: Diamond-Blackfan anemia (ORPHA:124, occasional)
- YWHAG: Non-specific early-onset epileptic encephalopathy (ORPHA:442835, occasional)
- SIM1: Obesity due to SIM1 deficiency (ORPHA:369873)
- FIGLA: 46,XX gonadal dysgenesis (ORPHA:243, occasional)
- NCF1: Williams syndrome (ORPHA:904, very frequent)
- HYOU1: granulocytopenia with immunoglobulin abnormality (OMIM:233600, 1/1)
- SLC29A3: H syndrome (OMIM:602782, 4/7); H syndrome (ORPHA:168569, frequent); Dysosteosclerosis (ORPHA:1782, very frequent)
- ROR2: autosomal recessive Robinow syndrome (OMIM:268310, 22/22)
- TP53: bone marrow failure syndrome 5 (OMIM:618165, 2/2)
- GM2A: GM2 gangliosidosis, AB variant (ORPHA:309246, very frequent)
- ZMYM3: intellectual developmental disorder, X-linked 112 (OMIM:301111, 5/5)
- COL27A1: Steel syndrome (OMIM:615155, 2/2)
- KIAA0753: Orofaciodigital syndrome type 6 (ORPHA:2754, frequent); Joubert syndrome 38 (OMIM:619476, 1/2); Jeune syndrome (ORPHA:474, occasional)
- DGCR8: velocardiofacial syndrome (OMIM:192430, 24/38)
- PGAP2: hyperphosphatasia with impaired intellectual development syndrome 3 (OMIM:614207, 1/3)
- RBM28: ANE syndrome (ORPHA:157954, frequent); ANE syndrome (OMIM:612079, 2/5)
- FAM20C (FAM20C golgi associated secretory pathway kinase): lethal osteosclerotic bone dysplasia (OMIM:259775)
- PHGDH: 3-phosphoglycerate dehydrogenase deficiency, infantile/juvenile form (ORPHA:79351, frequent)
- MIR17HG: Feingold syndrome type 2 (ORPHA:391646, frequent)
- SNORD116-1 (small nucleolar RNA, C/D box 116-1): Prader-Willi syndrome (OMIM:176270, very frequent)
- CHRNA7: 15q13.3 microdeletion syndrome (ORPHA:199318, occasional)
- TRHR: hypothyroidism, congenital, nongoitrous, 7 (OMIM:618573)
- PTHLH: Brachydactyly type E (ORPHA:93387, frequent); brachydactyly type E2 (OMIM:613382)
- ELP2: intellectual developmental disorder, autosomal recessive 58 (OMIM:617270, 1/2)
- TRAPPC6B: neurodevelopmental disorder with microcephaly, epilepsy, and brain atrophy (OMIM:617862, 6/6)
- MDGA2: Non-specific early-onset epileptic encephalopathy (ORPHA:442835, occasional); developmental and epileptic encephalopathy 122 (OMIM:621608, 2/6)
- PYCR2: Autosomal recessive primary microcephaly (ORPHA:2512, very frequent)
- NOTCH3: autosomal recessive cerebral arteriopathy with subcortical infarcts and leukoencephalopathy 1 (OMIM:621295, 1/1); lateral meningocele syndrome (OMIM:130720, 2/6)
- COL9A1 (collagen type IX alpha 1 chain): Multiple epiphyseal dysplasia due to collagen 9 anomaly (ORPHA:166002, occasional); Stickler syndrome, type 4 (OMIM:614134, 13/13)
- AMPD2: hereditary spastic paraplegia 63 (OMIM:615686, 1/2); Autosomal recessive spastic paraplegia type 63 (ORPHA:401805, frequent)
- SCN8A: Non-specific early-onset epileptic encephalopathy (ORPHA:442835, occasional)
- CEP120: Jeune syndrome (ORPHA:474, occasional)
- FANCI (FA complementation group I): Fanconi anemia (ORPHA:84, very frequent); Fanconi anemia complementation group I (OMIM:609053, 10/10)
- GHSR (growth hormone secretagogue receptor): Short stature due to GHSR deficiency (ORPHA:314811, very frequent); short stature due to GHSR deficiency (OMIM:615925)
- SMARCAL1: Schimke immuno-osseous dysplasia (ORPHA:1830, very frequent)
- PUM1: neurodevelopmental disorder with motor abnormalities, seizures, and facial dysmorphism (OMIM:620719, 2/3)
- PUF60: 8q24.3 microdeletion syndrome (OMIM:615583, 15/16); Intellectual disability-cardiac anomalies-short stature-joint laxity syndrome (ORPHA:508498, frequent); 8q24.3 microdeletion syndrome (ORPHA:508488, very frequent)
- TGFB3: Rienhoff syndrome (OMIM:615582, 1/43)
- GABRA5: Non-specific early-onset epileptic encephalopathy (ORPHA:442835, occasional)
- SPRTN: progeroid features-hepatocellular carcinoma predisposition syndrome (OMIM:616200, 1/3)
- DCHS1: Cerebrofacioarticular syndrome (ORPHA:314679, occasional)
- ADNP: Helsmoortel-Van der Aa syndrome (ORPHA:404448, occasional); ADNP-related multiple congenital anomalies - intellectual disability - autism spectrum disorder (OMIM:615873, 2/10)
- SLC39A4: Acrodermatitis enteropathica (ORPHA:37, very frequent); acrodermatitis enteropathica (OMIM:201100)
- HDAC4: 2q37 microdeletion syndrome (ORPHA:1001, frequent); 2q37 microdeletion syndrome (OMIM:600430)
- CHCHD10: Autosomal dominant mitochondrial myopathy with exercise intolerance (ORPHA:457050, frequent); autosomal dominant mitochondrial myopathy with exercise intolerance (OMIM:616209)
- ALDH3A2: Sjogren-Larsson syndrome (OMIM:270200)
- RTL1: Kagami-Ogata syndrome due to paternal uniparental disomy of chromosome 14 (ORPHA:96334, occasional); Temple syndrome due to maternal uniparental disomy of chromosome 14 (ORPHA:96184, frequent)
- HLA-DRB1: Vogt-Koyanagi-Harada disease (ORPHA:3437, frequent)
- CAMK2B: intellectual developmental disorder, autosomal dominant 54 (OMIM:617799, 1/10)
- MESP2 (mesoderm posterior bHLH transcription factor 2): spondylocostal dysostosis 1, autosomal recessive (OMIM:277300, 3/3); Autosomal recessive spondylocostal dysostosis (ORPHA:2311, very frequent)
- SEMA3C: Hirschsprung disease (ORPHA:388, occasional)
- UBAP2L: neurodevelopmental disorder with impaired language, behavioral abnormalities, and dysmorphic facies (OMIM:620494, 6/18)
- FBXO22: Tayoun-Maawali syndrome (OMIM:621184, 10/15)
- GLE1: Lethal congenital contracture syndrome type 1 (ORPHA:1486, very frequent)
- PHC1: microcephaly 11, primary, autosomal recessive (OMIM:615414, 2/2); Autosomal recessive primary microcephaly (ORPHA:2512, very frequent)
- ANKRD11: KBG syndrome (ORPHA:2332, frequent); KBG syndrome (OMIM:148050, 6/7)
- COPB2: Autosomal recessive primary microcephaly (ORPHA:2512, very frequent)
- FDXR: multiple mitochondrial dysfunctions syndrome 9B (OMIM:620887, 1/1)
- LZTFL1: Bardet-Biedl syndrome (ORPHA:110, frequent)
- GNAS (GNAS complex locus): Pseudohypoparathyroidism type 1A (ORPHA:79443, very frequent); Pseudohypoparathyroidism type 1C (ORPHA:79444, frequent); Pseudopseudohypoparathyroidism (ORPHA:79445, frequent); 4 more
- GYS2: Glycogen storage disease due to hepatic glycogen synthase deficiency (ORPHA:2089, occasional)
- TBX22: Abruzzo-Erickson syndrome (OMIM:302905); Abruzzo-Erickson syndrome (ORPHA:921, frequent)
- OTX2: Septo-optic dysplasia spectrum (ORPHA:3157, frequent); syndromic microphthalmia type 5 (OMIM:610125, 5/7); pituitary hormone deficiency, combined, 6 (OMIM:613986, 2/2)
- PHKG2: Glycogen storage disease due to liver phosphorylase kinase deficiency (ORPHA:264580, occasional)
- SEMA3D: Hirschsprung disease (ORPHA:388, occasional)
- LMBRD1: methylmalonic aciduria and homocystinuria type cblF (OMIM:277380, 3/12)
- PITX1: clubfoot (OMIM:119800, 3/3)
- RAP1B: thrombocytopenia 11 with multiple congenital anomalies and dysmorphic facies (OMIM:620654, 1/2)
- SARS1: Autosomal recessive primary microcephaly (ORPHA:2512, very frequent)
- ZIC2: Semilobar holoprosencephaly (ORPHA:220386, very frequent); Microform holoprosencephaly (ORPHA:280200, frequent); Midline interhemispheric variant of holoprosencephaly (ORPHA:93926, very frequent); 2 more
- ATP8B1: progressive familial intrahepatic cholestasis type 1 (OMIM:211600, 31/33)
- RPS7: Diamond-Blackfan anemia 8 (OMIM:612563); Diamond-Blackfan anemia (ORPHA:124, occasional)
- KNL1: microcephaly 4, primary, autosomal recessive (OMIM:604321, 4/4); Autosomal recessive primary microcephaly (ORPHA:2512, very frequent)
- RPL17: Diamond-Blackfan anemia 22 (OMIM:621262, 1/10)
- ZPR1: growth restriction, hypoplastic kidneys, alopecia, and distinctive facies (OMIM:619321, 4/4)
- CAMTA1: cerebellar dysfunction with variable cognitive and behavioral abnormalities (OMIM:614756, 1/3)
- TBC1D23 (TBC1 domain family member 23): pontocerebellar hypoplasia, type 11 (OMIM:617695)
- COL10A1: Schmid metaphyseal chondrodysplasia (OMIM:156500, 9/10)
- PHLDB1: osteogenesis imperfecta, type 23 (OMIM:620639, 2/5)
- GLB1: GM1 gangliosidosis type 3 (OMIM:230650)
- MTR (5-methyltetrahydrofolate-homocysteine methyltransferase): methylcobalamin deficiency type cblG (OMIM:250940, 3/3)
- NCAPG2: Khan-Khan-Katsanis syndrome (OMIM:618460, 1/1)
- FAM111A: osteocraniostenosis (OMIM:602361, 5/5); Autosomal dominant Kenny-Caffey syndrome (ORPHA:93325, very frequent)
- TRPV6: Neonatal severe primary hyperparathyroidism (ORPHA:417, very frequent)
- STAT1: STAT1-related autoimmune enteropathy and endocrinopathy-susceptibility to chronic infections syndrome (ORPHA:391487, very frequent); autoimmune enteropathy and endocrinopathy - susceptibility to chronic infections syndrome (OMIM:614162, occasional)
- DLL3: spondylocostal dysostosis 1, autosomal recessive (OMIM:277300, 3/3); Autosomal recessive spondylocostal dysostosis (ORPHA:2311, very frequent)
- OBSL1: 3M syndrome 2 (OMIM:612921, 1/1); 3M syndrome (ORPHA:2616, very frequent)
- TLK2: intellectual developmental disorder, autosomal dominant 57 (OMIM:618050, 1/2)
- PDE3A: brachydactyly-arterial hypertension syndrome (OMIM:112410, 47/47); Brachydactyly-arterial hypertension syndrome (ORPHA:1276, very frequent)
- ANAPC1: Rothmund-Thomson syndrome type 1 (OMIM:618625, 6/10); Rothmund-Thomson syndrome type 1 (ORPHA:221008, frequent)
- ZBTB24: ICF syndrome (ORPHA:2268, very frequent)
- QRICH1: Ververi-Brady syndrome 1 (OMIM:617982, 1/2)
- CDK6: Autosomal recessive primary microcephaly (ORPHA:2512, very frequent)
- RNU2-2: developmental and epileptic encephalopathy 119 (OMIM:621304, 8/21)
- MAN2B2: Congenital disorder of glycosylation, type 1EE (OMIM:621140, 1/1)
- WDR81: cerebellar ataxia, impaired intellectual development, and dysequilibrium syndrome 2 (OMIM:610185); Dysequilibrium syndrome (ORPHA:1766, frequent)
- STAC3: Bailey-Bloch congenital myopathy (OMIM:255995); Native American myopathy (ORPHA:168572, frequent)
- IFT27: Bardet-Biedl syndrome (ORPHA:110, frequent)
- DYNC2H1: asphyxiating thoracic dystrophy 3 (OMIM:613091); Jeune syndrome (ORPHA:474, occasional)
- KLF1 (KLF transcription factor 1): congenital dyserythropoietic anemia type IVb (OMIM:620969, 1/1); anemia, congenital dyserythropoietic, type IVa (OMIM:613673, 1/2)
- EEF1A2: Non-specific early-onset epileptic encephalopathy (ORPHA:442835, occasional)
- B3GLCT: Peters plus syndrome (ORPHA:709, frequent)
- RASA2: Noonan syndrome (ORPHA:648, very frequent)
- SEMA3E: CHARGE syndrome (ORPHA:138, frequent)
- GPR161: Pituitary stalk interruption syndrome (ORPHA:95496, very frequent)
- GRM7: neurodevelopmental disorder with seizures, hypotonia, and brain imaging abnormalities (OMIM:618922, 5/11)
- L1CAM: MASA syndrome (ORPHA:2466, very frequent); MASA syndrome (OMIM:303350)
- ATP6V1B1: renal tubular acidosis, distal, 2, with progressive sensorineural hearing loss (OMIM:267300, 5/6)
- DNA2: Seckel syndrome (ORPHA:808, very frequent); Rothmund-Thomson syndrome type 4 (OMIM:620819, 7/7); Seckel syndrome 8 (OMIM:615807, 2/2)
- PNPLA1: Congenital ichthyosiform erythroderma (ORPHA:79394, occasional)
- SLC9A1: Lichtenstein-Knorr syndrome (OMIM:616291, occasional)
- KRAS: Noonan syndrome (ORPHA:648, very frequent); cardiofaciocutaneous syndrome 1 (OMIM:115150, 12/20); linear nevus sebaceous syndrome (OMIM:163200); 2 more
- COLEC10 (collectin subfamily member 10): 3MC syndrome 3 (OMIM:248340, 2/7)
- WNT4: Müllerian aplasia and hyperandrogenism (ORPHA:247768, very frequent); Mayer-Rokitansky-Küster-Hauser syndrome type 2 (ORPHA:2578, very frequent)
- ABCC6: arterial calcification, generalized, of infancy, 1 (OMIM:208000, occasional)
- FZR1: Non-specific early-onset epileptic encephalopathy (ORPHA:442835, occasional)
- EHHADH: Fanconi renotubular syndrome 3 (OMIM:615605)
- BBS1: Bardet-Biedl syndrome (ORPHA:110, frequent)
- NAA10: Ogden syndrome (OMIM:300855); Microphthalmia, Lenz type (ORPHA:568, frequent)
- ASPNAT (aspartate N-acetyltransferase): N-acetylaspartate deficiency (OMIM:614063)
- KIF22: spondyloepimetaphyseal dysplasia with multiple dislocations (OMIM:603546, 7/8); Spondyloepimetaphyseal dysplasia with joint laxity, leptodactylic type (ORPHA:93360, very frequent)
- DLL1: Semilobar holoprosencephaly (ORPHA:220386, very frequent); Microform holoprosencephaly (ORPHA:280200, frequent); Midline interhemispheric variant of holoprosencephaly (ORPHA:93926, very frequent); 2 more
- PMPCA: autosomal recessive spinocerebellar ataxia 2 (OMIM:213200, occasional); Autosomal recessive cerebelloparenchymal disorder type 3 (ORPHA:1170, occasional)
- MAPKAPK5 (MAPK activated protein kinase 5): neurocardiofaciodigital syndrome (OMIM:619869, 2/3)
- CTCF: CTCF-related neurodevelopmental disorder (OMIM:615502, 1/4)
- HCN1: Non-specific early-onset epileptic encephalopathy (ORPHA:442835, occasional)
- HESX1: Septo-optic dysplasia spectrum (ORPHA:3157, frequent); Pituitary stalk interruption syndrome (ORPHA:95496, very frequent); septooptic dysplasia (OMIM:182230)
- NDE1 (nudE neurodevelopment protein 1): NDE1-related microhydranencephaly (OMIM:605013); lissencephaly 4 (OMIM:614019, 4/10)
- PEX2: Infantile Refsum disease (ORPHA:772, very frequent); Neonatal adrenoleukodystrophy (ORPHA:44, very frequent); Zellweger syndrome (ORPHA:912, very frequent)
- AGA: aspartylglucosaminuria (OMIM:208400)
- MYT1L: MYT1L-related developmental delay-intellectual disability-obesity syndrome (ORPHA:647799, occasional)
- MACF1 (microtubule actin crosslinking factor 1): lissencephaly 9 with complex brainstem malformation (OMIM:618325, 1/9)
- COG1: COG1-congenital disorder of glycosylation (OMIM:611209, 1/2)
- KIF1C: Autosomal spastic paraplegia type 58 (ORPHA:397946, frequent)
- NKX2-5: Athyreosis (ORPHA:95713, frequent); Thyroid ectopia (ORPHA:95712, frequent)
- STIM1: Stormorken-Sjaastad-Langslet syndrome (ORPHA:3204, very frequent); Stormorken syndrome (OMIM:185070)
- CYBC1: granulomatous disease, chronic, autosomal recessive, 5 (OMIM:618935, 1/1)
- SCAPER: Bardet-Biedl syndrome (ORPHA:110, frequent)
- C2orf69: combined oxidative phosphorylation deficiency 53 (OMIM:619423, 7/7)
- SMARCA2: intellectual disability-sparse hair-brachydactyly syndrome (OMIM:601358, 1/3)
- CERS3: Congenital ichthyosiform erythroderma (ORPHA:79394, occasional)
- SMG8: Alzahrani-Kuwahara syndrome (OMIM:619268, 6/9)
- ROGDI: Amelocerebrohypohidrotic syndrome (ORPHA:1946, occasional)
- NCDN: neurodevelopmental disorder with infantile epileptic spasms (OMIM:619373, 1/2)
- PIK3R1: immunodeficiency 36 with lymphoproliferation (OMIM:616005); Activated PI3K-delta syndrome 2 (ORPHA:693681, frequent)
- RERE: neurodevelopmental disorder with or without anomalies of the brain, eye, or heart (OMIM:616975, 3/9); 1p36 deletion syndrome (ORPHA:1606, occasional)
- UBE4A: neurodevelopmental disorder with hypotonia and gross motor and speech delay (OMIM:619639, 3/6)
- GRIN1: Bilateral generalized polymicrogyria (ORPHA:208447, occasional)
- BBS5: Bardet-Biedl syndrome (ORPHA:110, frequent)
- NAE1: neurodevelopmental disorder with dysmorphic facies and ischiopubic hypoplasia (OMIM:620210, 2/4)
- ESS2 (ess-2 spliceosome associated protein): velocardiofacial syndrome (OMIM:192430, 24/38)
- CNKSR2: Non-specific early-onset epileptic encephalopathy (ORPHA:442835, occasional)
- ACD: Hoyeraal-Hreidarsson syndrome (ORPHA:3322, very frequent); Dyskeratosis congenita (ORPHA:1775, frequent)
- MKRN3-AS1: Prader-Willi syndrome (OMIM:176270, very frequent)
- SPIDR: 46,XX gonadal dysgenesis (ORPHA:243, occasional)
- GPC6: Autosomal recessive omodysplasia (ORPHA:93329, very frequent)
- RPS27: Diamond-Blackfan anemia (ORPHA:124, occasional)
- GLI2: holoprosencephaly 9 (OMIM:610829, occasional); Semilobar holoprosencephaly (ORPHA:220386, very frequent); Microform holoprosencephaly (ORPHA:280200, frequent); 4 more
- UROC1 (urocanate hydratase 1): urocanic aciduria (OMIM:276880)
- AFF2 (ALF transcription elongation factor 2): FRAXE intellectual disability (OMIM:309548, 1/4); FRAXE intellectual disability (ORPHA:100973, frequent)
- IFT74: Bardet-Biedl syndrome (ORPHA:110, frequent)
- HOXD13: Brachydactyly type E (ORPHA:93387, frequent)
- AUTS2: Autism spectrum disorder due to AUTS2 deficiency (ORPHA:352490, frequent); autism spectrum disorder due to AUTS2 deficiency (OMIM:615834, 13/22)
- LTBP1: cutis laxa, autosomal recessive, type 2E (OMIM:619451, 8/8)
- GJA1: Erythrokeratodermia variabilis (ORPHA:317, very frequent); oculodentodigital dysplasia, autosomal recessive (OMIM:257850)
- LARGE1: muscular dystrophy-dystroglycanopathy type B6 (OMIM:608840)
- PIGA: multiple congenital anomalies-hypotonia-seizures syndrome 2 (OMIM:300868, 1/1)
- PCLO: pontocerebellar hypoplasia type 3 (OMIM:608027)
- GJB4: Erythrokeratodermia variabilis (ORPHA:317, very frequent)
- INPP5K: muscular dystrophy, congenital, with cataracts and impaired intellectual development (OMIM:617404)
- RC3H1: hemophagocytic lymphohistiocytosis, familial, 6 (OMIM:618998, 1/1)
- ABCB6: Dyschromatosis universalis hereditaria (ORPHA:241, occasional)
- TRIP11: Odontochondrodysplasia 1 (OMIM:184260, 9/10); Odontochondrodysplasia (ORPHA:166272, very frequent)
- POLR1A: leukodystrophy, hypomyelinating, 27 (OMIM:620675, 2/4); acrofacial dysostosis Cincinnati type (OMIM:616462, 1/3); Burn-McKeown syndrome (ORPHA:1200, occasional)
- CRTAP: Cole-Carpenter syndrome (ORPHA:2050, very frequent); osteogenesis imperfecta type 7 (OMIM:610682)
- RDH11: retinitis pigmentosa-juvenile cataract-short stature-intellectual disability syndrome (OMIM:616108, 3/3); Retinitis pigmentosa-juvenile cataract-short stature-intellectual disability syndrome (ORPHA:436245, very frequent)
- WLS: Zaki syndrome (OMIM:619648, 6/9)
- MAU2: Cornelia de Lange syndrome 7 (OMIM:621570, 17/20); Cornelia de Lange syndrome (ORPHA:199, very frequent)
- AHDC1: AHDC1-related intellectual disability - obstructive sleep apnea - mild dysmorphism syndrome (OMIM:615829, 18/43)
- FGFR2: Saethre-Chotzen syndrome (ORPHA:794, occasional); Saethre-Chotzen syndrome (OMIM:101400)
- RNPC3: isolated growth hormone deficiency, type 5 (OMIM:618160, 3/3)
- CKAP2L: Filippi syndrome (ORPHA:3255, frequent)
- NF1: 17q11 microdeletion syndrome (ORPHA:97685, occasional); Watson syndrome (OMIM:193520); neurofibromatosis-Noonan syndrome (OMIM:601321, 10/22); 4 more
- SLC35B2: leukodystrophy, hypomyelinating, 26, with chondrodysplasia (OMIM:620269, 1/2)
- RECQL: RECON progeroid syndrome (OMIM:620370, 1/3)
- SLC39A13: Ehlers-Danlos syndrome, spondylodysplastic type, 3 (OMIM:612350)
- COL3A1: autosomal dominant Ehlers-Danlos syndrome, vascular type (OMIM:130050); Acrogeria (ORPHA:2500, very frequent)
- ASAH1: Farber disease (ORPHA:333, occasional)
- KAT6A: KAT6-related intellectual disability-craniofacial anomalies-cardiac defects syndrome (ORPHA:457193, frequent)
- KRT10: congenital reticular ichthyosiform erythroderma (OMIM:609165, 6/6)
- PALB2: Fanconi anemia (ORPHA:84, very frequent)
- ITPR1: spinocerebellar ataxia type 29 (OMIM:117360, 4/4)
- SNAP29: CEDNIK syndrome (ORPHA:66631, occasional)
- RPS26: Diamond-Blackfan anemia 10 (OMIM:613309, 2/4); Diamond-Blackfan anemia (ORPHA:124, occasional)
- SNAPC4: neurodevelopmental disorder with motor regression, progressive spastic paraplegia, and oromotor dysfunction (OMIM:620515, 10/10)
- SHOC2: Noonan syndrome-like disorder with loose anagen hair (ORPHA:2701, very frequent); Noonan syndrome-like disorder with loose anagen hair 1 (OMIM:607721, 8/8)
- GALNT2: congenital disorder of glycosylation, type iit (OMIM:618885, 2/7)
- MKRN3: Prader-Willi syndrome (OMIM:176270, very frequent)
- KDM1A: palatal anomalies-widely spaced teeth-facial dysmorphism-developmental delay syndrome (OMIM:616728, 2/3)
- TUBB4A (tubulin beta 4A class IVa): leukodystrophy, hypomyelinating, 6 (OMIM:612438)
- SLC1A2: Non-specific early-onset epileptic encephalopathy (ORPHA:442835, occasional)
- SLC38A3: Non-specific early-onset epileptic encephalopathy (ORPHA:442835, occasional)
- NIPAL4 (NIPA like domain containing 4): Congenital ichthyosiform erythroderma (ORPHA:79394, occasional)
- CDC6: Meier-Gorlin syndrome 5 (OMIM:613805, 1/1)
- MYO18B: Klippel-Feil anomaly-myopathy-facial dysmorphism syndrome (OMIM:616549, 1/2)
- FGFR1: Septo-optic dysplasia spectrum (ORPHA:3157, frequent); Semilobar holoprosencephaly (ORPHA:220386, very frequent); Microform holoprosencephaly (ORPHA:280200, frequent); 2 more
- CARMIL2: severe combined immunodeficiency due to CARMIL2 deficiency (OMIM:618131, 1/4)
- OTUD6B: intellectual developmental disorder with dysmorphic facies, seizures, and distal limb anomalies (OMIM:617452, 7/12); Early-onset seizures-distal limb anomalies-facial dysmorphism-global developmental delay syndrome (ORPHA:505237, frequent)
- LAMTOR2: primary immunodeficiency syndrome due to p14 deficiency (OMIM:610798); Primary immunodeficiency syndrome due to P14/LAMTOR2 deficiency (ORPHA:90023, very frequent)
- ATRX: X-linked alpha-thalassemia-intellectual disability syndrome (ORPHA:847, frequent); intellectual disability-hypotonic facies syndrome, X-linked, 1 (OMIM:309580)
- SPECC1L: Teebi hypertelorism syndrome 1 (OMIM:145420)
- OSGEP: Galloway-Mowat syndrome 3 (OMIM:617729); Galloway-Mowat syndrome (ORPHA:2065, frequent)
- DPH1 (diphthamide biosynthesis 1): developmental delay with short stature, dysmorphic facial features, and sparse hair 1 (OMIM:616901); Craniofacial dysplasia-short stature-ectodermal anomalies-intellectual disability syndrome (ORPHA:459061, very frequent)

Identifier: HP:0004322
Synonyms: Decreased body height; Height less than 3rd percentile; Small stature; Stature below 3rd percentile
Parent terms: is a Abnormality of body height; is a Growth delay
Child terms with annotated genes: Pituitary dwarfism (10); Disproportionate short stature (144); Proportionate short stature (158); Birth length less than 3rd percentile (16)
